# Feeding Difficulties

Organism: Homo sapiens
Source: Harmonizome dataset DisGeNET Gene-Phenotype Associations
Set type: phenotype
Association: gene-phenotype associations curated from genetic association studies
Measurement: genetic association by data aggregation from genome-wide association and other genetic association studies

Impaired ability to eat related to problems gathering food and getting ready to suck, chew, or swallow it. (Human Phenotype Ontology, HP_0011968)

Genes (471):
AARS1, ABCC8, ABCD4, ACADL, ACADVL, ACTA1, ACTB, ACTG1, ACTL6B, ADNP, AFG2A, AGTPBP1, AHI1, AIMP2, ALDH18A1, ALDH6A1, ALG11, ALG12, ANK1, ANKRD11, ANTXR2, AP1S2, AP3B2, AP3D1, AQP2,
ARID1A, ARV1, ASCL1, ASH1L, ASNS, ASXL1, ASXL3, ATAD3A, ATN1, ATP5F1D, ATP6V0A2, ATP6V1A, ATP6V1E1, ATRX, ATXN7, AUTS2, AVPR2, BCL11B, BICD2, BPTF, BRAT1, BRPF1, CA12, CACNA1A, CACNA1B,
CAMK2B, CARS2, CAVIN1, CCDC47, CCDC88A, CDC45, CDC6, CDK13, CDK8, CDT1, CEP120, CEP41, CFL2, CHAMP1, CHD7, CHN1, CHRNA1, CHRNB1, CHRND, CHRNE, CLASP1, CLCF1, CLCN4, CLPB, CLTC,
CNKSR2, COG4, COG7, COL13A1, COL7A1, COQ7, COQ9, COX7B, CPLX1, CRLF1, CSNK2A1, CSPP1, CTBP1, CTCF, CYFIP2, CYP11A1, CYP11B1, CYP11B2, DCHS1, DCX, DHCR24, DHDDS, DHFR, DHX30, DLD,
DNM1, DNM1L, DPF2, DPM2, DST, DYRK1A, EDN1, EDN3, EEF1A2, EFTUD2, EHMT1, EIF4A3, EPRS1, EXOSC3, EXOSC8, EXOSC9, EXT2, FARS2, FARSB, FAT4, FBN1, FBXL4, FCSK, FGF12, FKRP,
FLAD1, FLG, FOXE1, FOXG1, FOXP2, FOXP4, FOXRED1, FUT8, GABRB2, GABRG2, GALT, GATA6, GATAD2B, GBA1, GDNF, GFM1, GFPT1, GLE1, GLRX5, GMNN, GMPPA, GMPPB, GNAI3, GNB1, GOT2,
GPHN, GRIA4, GRIN1, GRIN2D, GSC, GTPBP3, HADHA, HBB, HCCS, HCN1, HESX1, HIBCH, HIKESHI, HIVEP2, HNF1B, HNRNPH2, HNRNPK, HOXB1, HPCA, HS6ST2, HSD3B2, HTT, IBA57, IDUA, IER3IP1,
IFIH1, INHBA, INPP5E, IRF2BPL, ISCA1, ITPA, KAT6A, KAT6B, KAT8, KBTBD13, KCNA2, KCNB1, KCNQ2, KDM1A, KDM5B, KDM6A, KIAA0586, KIF1A, KIF5A, KLHL41, KLHL7, KMT2A, KMT2B, KMT2D, KMT2E,
KRAS, KRT14, KRT5, LAGE3, LAMA3, LAMB3, LAMC2, LARGE1, LHX1, LHX3, LHX4, LIAS, LIFR, LINGO1, LIPT2, LMNA, LMOD3, LRP4, LYRM4, MAGEL2, MAMLD1, MAP3K7, MARS2, MBTPS2, MCCC2,
MDH2, MED12, MED17, MEF2C, MICOS13, MIPEP, MKS1, MMUT, MN1, MOCS2, MRPL3, MRPS34, MSL3, MT-ND1, MT-ND2, MT-ND3, MTHFS, MTM1, MTO1, MTOR, MYH7, MYH8, MYMK, MYO9A, MYPN,
NAA15, NACC1, NAGS, NALCN, NARS2, NCAPG2, NDUFA1, NDUFA11, NDUFA6, NDUFAF1, NDUFAF2, NDUFAF3, NDUFAF4, NDUFAF5, NDUFB10, NDUFB11, NDUFB3, NDUFB9, NDUFS1, NDUFS2, NDUFS3, NDUFS4, NDUFS6, NDUFS7, NDUFS8,
NDUFV1, NDUFV2, NEB, NECAP1, NEXMIF, NFU1, NHLRC2, NKX2-1, NKX2-5, NPHP1, NR3C2, NRXN1, NSMCE3, NTRK2, NUBPL, NUP214, NUS1, OPA1, ORC1, ORC4, ORC6, OTUD6B, PACS1, PARS2, PAX8,
PBX1, PDSS2, PEX1, PEX13, PEX14, PEX26, PEX3, PHGDH, PHOX2B, PIEZO2, PIGP, PIGQ, PIGS, PIGY, PLA2G6, PLAA, PLCB4, PLOD1, PMM2, PMPCB, PNPO, POGZ, POLA1, POLE, POLG2,
POLR2A, POLR3A, POMK, POMP, POMT1, POMT2, POU1F1, PPM1D, PPP2CA, PPP3CA, PREPL, PRKD1, PROP1, PSAP, PSMD12, PSPH, PTCH1, PUF60, PURA, QRICH1, RAB11B, RAP1A, RAP1B, RAPSN, RARS1,
RERE, RET, RFT1, RIT1, RLIM, RMND1, RNASEH1, RNASEH2A, RNASEH2B, RNF13, RPGRIP1L, RPS28, RRM2B, RYR1, SARS2, SATB2, SCN3A, SCN4A, SCN8A, SELENON, SEMA3E, SEPSECS, SERAC1, SETD5, SH2B1,
SHANK3, SIK1, SLC13A5, SLC16A1, SLC18A3, SLC1A2, SLC25A1, SLC25A15, SLC25A19, SLC25A24, SLC26A4, SLC5A6, SLC6A3, SLC7A7, SMARCA4, SMARCB1, SMARCD1, SMARCE1, SMC1A, SNIP1, SNRPB, SNX10, SON, SOS1, SOX5,
SPTBN4, SRCAP, SSR4, ST3GAL5, STAC3, STAG1, STRADA, STT3A, STT3B, STXBP1, SUCLG1, SYNGAP1, SYNJ1, SYT1, SZT2, TANGO2, TBC1D24, TBCD, TCF20, TCF4, TCTN3, TH, THRA, THRB, TIMMDC1,
TLK2, TMCO1, TMEM126B, TMEM237, TP53RK, TPM2, TPM3, TRAF7, TRAK1, TRAPPC11, TRAPPC12, TRAPPC4, TRHR, TRIM8, TRIP4, TRMT10C, TRPV6, TRRAP, TSEN2, TSHB, TSHR, TXN2, UBA5, UBE3B, UBTF,
UFC1, UFM1, UGP2, UNC80, UQCC3, USP9X, VAMP1, VPS13A, WAC, WARS2, WDR26, WFS1, WWOX, YWHAG, YY1, ZC4H2, ZMIZ1, ZNF148, ZNF292, ZNHIT3, ZSWIM6

Link: https://www.disgenet.org/browser/0/1/0/C0232466
